microRNA set: mmu04916 Melanogenesis
Species: Mus musculus
Database: miEAA, miRWalk Pathways mature

microRNAs (47):
mmu-let-7b-5p, mmu-miR-103-3p, mmu-miR-122-5p, mmu-miR-124-3p, mmu-mir-132, mmu-miR-132-3p, mmu-miR-134-5p, mmu-miR-136-5p, mmu-mir-137, mmu-miR-142a-3p, mmu-miR-145a-5p, mmu-miR-148a-3p, mmu-miR-148b-3p, mmu-miR-149-5p, mmu-miR-152-3p, mmu-miR-15a-5p, mmu-miR-16-5p, mmu-miR-17-5p, mmu-miR-181a-5p, mmu-miR-184-3p, mmu-miR-194-5p, mmu-miR-19b-3p, mmu-miR-1a-3p, mmu-miR-200a-3p, mmu-miR-210-3p,
mmu-miR-219a-5p, mmu-miR-221-3p, mmu-miR-222-3p, mmu-miR-223-3p, mmu-miR-24-3p, mmu-miR-26a-5p, mmu-miR-26b-5p, mmu-miR-297a-5p, mmu-miR-301b-3p, mmu-miR-30e-5p, mmu-miR-31-5p, mmu-miR-324-3p, mmu-miR-340-5p, mmu-miR-34b-5p, mmu-miR-362-5p, mmu-miR-425-5p, mmu-miR-451a, mmu-miR-494-3p, mmu-miR-541-5p, mmu-miR-758-3p, mmu-miR-7b-5p, mmu-miR-9-5p
